# corticotropin-releasing hormone receptor 1 binding (GO:0051430)

Organism: Homo sapiens
Source: miEAA, GO Annotations indirect mature

microRNAs (64):
- hsa-miR-199a-3p
- hsa-miR-6804-5p
- hsa-miR-516b-5p
- hsa-miR-203a-3p
- hsa-miR-320b
- hsa-miR-1299
- hsa-miR-4768-3p
- hsa-miR-324-3p
- hsa-miR-432-3p
- hsa-miR-4433a-3p
- hsa-miR-4519
- hsa-miR-4793-5p
- hsa-miR-18a-3p
- hsa-miR-17-5p
- hsa-miR-6755-5p
- hsa-miR-615-3p
- hsa-miR-6847-3p
- hsa-miR-532-3p
- hsa-miR-4280
- hsa-miR-4642
- hsa-miR-142-3p
- hsa-miR-3978
- hsa-miR-93-5p
- hsa-miR-425-3p
- hsa-miR-432-5p
- hsa-miR-3665
- hsa-miR-136-5p
- hsa-miR-3622b-5p
- hsa-miR-376b-3p
- hsa-miR-376a-3p
- hsa-miR-5706
- hsa-miR-331-3p
- hsa-miR-519d-3p
- hsa-miR-6771-5p
- hsa-miR-4274
- hsa-miR-5196-3p
- hsa-miR-188-3p
- hsa-miR-6838-3p
- hsa-miR-155-5p
- hsa-let-7b-5p
- hsa-miR-4540
- hsa-miR-4735-3p
- hsa-miR-212-5p
- hsa-miR-20a-5p
- hsa-miR-6786-3p
- hsa-miR-18b-5p
- hsa-miR-1252-3p
- hsa-miR-320a-3p
- hsa-miR-377-5p
- hsa-miR-199b-3p
- hsa-miR-6073
- hsa-miR-3664-3p
- hsa-miR-6128
- hsa-miR-218-5p
- hsa-miR-20b-5p
- hsa-miR-125a-3p
- hsa-miR-205-5p
- hsa-miR-106b-5p
- hsa-miR-219b-5p
- hsa-miR-18a-5p
- hsa-miR-888-3p
- hsa-miR-875-3p
- hsa-miR-4782-5p
- hsa-miR-3129-5p
